# dipeptide import across plasma membrane

Organism: Xenopus tropicalis
Source: Gene Ontology annotations
Aspect: biological process
Evidence codes: IBA biological aspect of ancestor; IEA electronic annotation

The directed movement of a dipeptide from outside of a cell, across the plasma membrane and into the cytosol.

Genes annotated directly (3):
- slc15a1 (solute carrier family 15 (oligopeptide transporter), member 1): involved in, IBA
- slc15a2 (solute carrier family 15 member 2): acts upstream of or within, IEA | involved in, IBA
- slc15a4 (solute carrier family 15 member 4): involved in, IBA

Identifier: GO:0140206
Parent terms: is a dipeptide transmembrane transport; is a oligopeptide import across plasma membrane
